# ZBTB43 (zinc finger and BTB domain containing 43)

Organism: Homo sapiens
Source: ChEA3 tissue library, pancreas
Content: genes co-expressed with the factor in samples of this tissue

Co-expressed genes (300):
CSRNP1, PNPLA8, DNAH7, CTD-2525I3.8, ZNF554, ZNF396, BCLAF1, DNAL1, MOAP1, RP11-452K12.6, TMEM67, CPLX4, IPPK, PTBP2, DNTTIP2, MCPH1, OSCP1, TSPYL2, NDUFB4P6, TOPORS, TAS2R64P, FABP2, NXF2, ZNF432, GGNBP2,
SLC9C2, EPC1, SLC25A25, NXF2B, CRY2, ZIM2, CLLU1, H3-3B, LRRN3, DYNLT3, HERPUD1, FNDC9, RASGEF1B, HBP1, SPATA7, TEX14, ZNF44, AMER2, SRP72P2, ZNF136, WBP2P1, MISO1, SIAH1, ZNF667, MCCD1,
LRRC70, ZNF433, IFT57, SGK3, CEP85L, STX12, CTB-16J4.1, SAXO2, CXCL8, CCDC181, MLF1, RP11-574M7.1, AC067945.3, SEPTIN7P6, AL049758.2, PRSS45P, LRP2BP, PES1P2, E2F6, HYDIN, ZNF658, TMF1, RPP14, ANKRD42, CFAP210,
TRIM51, HSD17B13, PHB1P7, CHMP1B, RPSAP6, OR6M1, KLHL24, ZNF410, GABRQ, COQ10B, GARIN4, LRRC9, RP11-478C6.2, TRAF3IP2, RP11-532F6.2, RP5-1059H15.1, OR7A5, NECAP1P2, CTC-429C10.7, OR5BE1P, CRY1, CCNJP2, MYLIP, RP11-2H8.4, CUL4AP1,
RP11-115C21.4, MRAP2, CTD-2126E3.5, TXNDC8, TOGARAM1, CNPY1, CYLD, PDHA1P1, IL13RA2, GUCY2D, CTD-2272G21.3, SLC4A5, CFAP141, CENPC, RP11-556O9.3, HSD17B7P1, PNMT, SPAG11B, RP11-11M20.2, RP11-1415C14.4, MTND1P16, CTD-2552B11.3, AL138479.3, MSANTD1, ACOXL,
TTLL8, ZNF791, EDDM3A, RP3-323K23.3, PIGA, SFMBT1, MTND6P6, BTBD8, CTB-113I20.1, UOX, GRIK1, RP11-337C18.4, ZNF331, MTCO1P35, RP11-208G20.3, RP11-757C15.4, RP11-163O19.16, RP11-534P19.1, RP11-812D23.1, RP11-471L13.3, TSSK1B, TAF13P2, RBMS2P1, CTC-523E23.10, SALL4P5,
AC144568.4, RP11-93M12.1, RP11-478C1.8, RP1-8B22.2, LARP7P2, RP5-1068H6.1, RBM11, CH17-38B12.4, KRTAP23-1, OR52I2, GARIN6, RUNDC1, MAGEB18, PUDPP3, ENPP7P5, TRIM53BP, EIF4E2P2, MIX23P1, RPL21P121, MTND5P16, OR13D1, RP11-3J11.1, CIART, RP1-90J20.14, RARRES2P8,
RP11-312B18.1, PRR13P3, OR6C76, KRTAP13-1, PER2, RP11-223J15.2, ZNF165, CIRBP, AC015922.7, OSTCP6, AC245015.1, RP3-393P12.1, PHB1P12, FAM204A, RPL12P11, RP11-5P18.3, CIMAP1C, CLCP2, KARS1P3, SBDS, UBE2FP1, RP11-586E1.1, EIF4E1B, HMGB1P16, RP11-972P1.8,
CCL3L3, VN1R107P, HSFY3P, DNAJB9, IGKV1D-17, DELEC1, TRGVB, ZNF622, RP11-555K12.1, RP11-24B13.2, AC104650.1, AC090804.1, RP11-14I17.1, CGRRF1, DDX4, FMR1NB, RP11-357G3.2, RP11-684B2.3, KLHL18, CTD-3193K9.1, ZNF776, HMGB1P17, RP11-626K17.5, RPL17P1, VPS26BP1,
MOCS3, ZNF426, ZNF555, RP11-757G14.3, DPRXP5, AC087392.1, FOXI1, SRP68P3, RAB21, ANKRD49, MCCD1P2, TIMM23B, RP1-95L4.3, CATSPER4, NOX5, AC018463.4, RALYL, RORA, PHB1P1, TSHB, GFOD2, SUCLA2P3, RP11-166O4.4, RP11-480N24.4, AC107081.1,
KRTAP13-2, KCTD9P1, CASKP1, JMY, JHY, CDC42P4, USP50, CTD-2554C21.2, HAPSTR1, CTBP2P8, KLHL32, RP11-493G17.4, RP11-79L9.2, AL138706.1, RP11-29B11.5, RP11-467J12.2, RP3-399J4.2, DMRT1, USP16, EIF4E, KCTD9P4, RP11-290D2.5, RP11-479O9.3, ELF2, STPG1,
DBR1, NR1D2, AC016582.2, RAB18, ATP5MFP1, PELI1, NPHP1, CBY3, DCAF16, RP1-217P22.2, PIK3IP1, MIX23P3, ZNF398, PPP2R2D, RP11-320P11.1, RP11-549B18.3, RP11-544A12.5, CHRNB3, RPL23AP91, PON3, UBE2D1, ZNF483, DPY19L2P4, FNTA, SLC71A1
